Organism: Mus musculus
Source: Enrichr library MGI Mammalian Phenotype Level 4 2024
Set type: genes associated with a phenotype
Resource: http://www.informatics.jax.org/

Genes (9):
Aldh1a2, Alg10, Hoxa1, Krit1, Pcnp, Pigq, Rdh10, Tbx20, Uqcc3

Gene list: Abnormal Otic Vesicle Morphology MP:0009806
